familial erythrocytosis 7
Homo sapiens, Rat Genome Database disease ontology annotations

A primary polycythemia characterized by high oxygen affinity hemoglobin and compensatory polycythemia that has material basis in heterozygous mutation in either the HBA2 or HBA1 gene on chromosome 16p13.3.

Identifier: DOID:0111631
Synonyms: alpha-globin type erythrocytosis; alpha-globin type polycythemia; ECYT7; ERYTHROCYTOSIS 7
Parent terms: is a primary polycythemia
Evidence codes: IAGP association of genotype and phenotype

Genes annotated directly (2):
- HBA1 (hemoglobin subunit alpha 1): IAGP from ClinVar; IAGP from OMIM; IAGP from ClinVar PMID:12403490; 1 more
- HBA2 (hemoglobin subunit alpha 2): IAGP from ClinVar; IAGP from OMIM; IAGP from ClinVar PMID:11410420; 4 more
